Organism: Homo sapiens
Source: Harmonizome dataset DISEASES Experimental Gene-Disease Association Evidence Scores
Set type: disease
Association: gene-disease associations by integrating evidence from experimental studies
Measurement: genetic association by data aggregation from genome-wide association and other genetic association studies

Genes (44):
- CETP (cholesteryl ester transfer protein)
- ZPR1 (ZPR1 zinc finger)
- SGPP1 (sphingosine-1-phosphate phosphatase 1)
- CELSR2 (cadherin EGF LAG seven-pass G-type receptor 2)
- LPL (lipoprotein lipase)
- APOB (apolipoprotein B)
- GCKR (glucokinase regulator)
- APOC1 (apolipoprotein C1)
- LDLR (low density lipoprotein receptor)
- CERS4 (ceramide synthase 4)
- LIPC (lipase C, hepatic type)
- ABCG8 (ATP binding cassette subfamily G member 8)
- ATP10D (ATPase phospholipid transporting 10D (putative))
- ACAA2 (acetyl-CoA acyltransferase 2)
- SPTLC3 (serine palmitoyltransferase long chain base subunit 3)
- FADS1 (fatty acid desaturase 1)
- FADS3 (fatty acid desaturase 3)
- NUTF2 (nuclear transport factor 2)
- CILP2 (cartilage intermediate layer protein 2)
- HMGCR (3-hydroxy-3-methylglutaryl-CoA reductase)
- TIMD4 (T cell immunoglobulin and mucin domain containing 4)
- ABCA1 (ATP binding cassette subfamily A member 1)
- PCIF1 (phosphorylated CTD interacting factor 1)
- KCTD10 (potassium channel tetramerization domain containing 10)
- TTC39B (tetratricopeptide repeat domain 39B)
- HNF4A (hepatocyte nuclear factor 4 alpha)
- KLHL1 (kelch like family member 1)
- XKR6 (XK related 6)
- RAB11B (RAB11B, member RAS oncogene family)
- SUGP1 (SURP and G-patch domain containing 1)
- HNF1A (HNF1 homeobox A)
- GALNT2 (polypeptide N-acetylgalactosaminyltransferase 2)
- DOCK7 (dedicator of cytokinesis 7)
- DSG1 (desmoglein 1)
- ZNF568 (zinc finger protein 568)
- NALF1 (NALCN channel auxiliary factor 1)
- CLN8 (CLN8 transmembrane ER and ERGIC protein)
- ADRB1 (adrenoceptor beta 1)
- TRPM3 (transient receptor potential cation channel subfamily M member 3)
- BAZ1B (bromodomain adjacent to zinc finger domain 1B)
- NTRK3 (neurotrophic receptor tyrosine kinase 3)
- PTEN (phosphatase and tensin homolog)
- PDSS2 (decaprenyl diphosphate synthase subunit 2)
- CEP162 (centrosomal protein 162)

Gene set: inherited metabolic disorder
A disease of metabolism that has _material_basis_in enzyme deficiency or accumulation of enzymes or toxins which interfere with normal function due to inhertied enzyme abnormality. (Human Disease Ontology, DOID_655)
